Organism: Homo sapiens
Source: GeneSigDB
Tissue: Bladder
Study organism: Human
Platform: Affymetrix array (custom)
Source paper: PMID 15930337, TableS31

Genes (41):
AC110814.1, ARHGAP45, ARIH1, ATRX, BIRC5, BIRC6, BMPR2, CCND1, CD46, CDC25B, COMT, CYB5R2, EFR3A, ERAP1, FBXL5, FHOD1, IDS, IFT140, LAMTOR3, LHPP, MAN2A1, MBNL2, MRPS6, NDFIP2, OAZ1,
PARP14, PIF1, PLCXD1, PLEKHB2, PPARD, PRXL2A, PTPRF, RAPGEF2, RTN4, SERPINB5, SF3B1, SLC25A29, SORL1, SUCLG2, TMEM59, YIPF1

Signature: Bladder_Dyrskjot05_45genes
Supplemental Table 3:  45 genes signature for optimal prediction of disease progression of early-stage bladder tumors. 1. Result of the t-test statistics used for identifying differentially expressed genes 2. The 5% permutation level
